Organism: Homo sapiens
Source: DGIdb

Targets (11):
- UGT1A9 (UDP glucuronosyltransferase family 1 member A9): PharmGKB
- UGT1A4 (UDP glucuronosyltransferase family 1 member A4): PharmGKB
- MROH2A (maestro heat like repeat family member 2A): PharmGKB
- UGT1A6 (UDP glucuronosyltransferase family 1 member A6): PharmGKB
- UGT1A10 (UDP glucuronosyltransferase family 1 member A10): PharmGKB
- UGT1A5 (UDP glucuronosyltransferase family 1 member A5): PharmGKB
- UGT1A8 (UDP glucuronosyltransferase family 1 member A8): PharmGKB
- UGT1A7 (UDP glucuronosyltransferase family 1 member A7): PharmGKB
- UGT1A3 (UDP glucuronosyltransferase family 1 member A3): PharmGKB
- UGT1A (UDP glucuronosyltransferase family 1 member A complex locus): PharmGKB
- UGT1A1 (UDP glucuronosyltransferase family 1 member A1): PharmGKB

Compound: ACETAMINOPHEN GLUCURONIDE
